Sertoli-leydig cell tumors
Homo sapiens, Enrichr library Rare Diseases AutoRIF Gene Lists

Set type: genes associated with a disease
Resource: https://amp.pharm.mssm.edu/geneshot/

Genes (137):
NRAS, SOX9, TG, NPY, FOXL2, CD4, FGF9, HRH2, KLHL27, SCT, GAL, SRD5A2, SOX10, CCND2, IGF1R, CYP11B1, HRAS, CA2, LPL, SALL4, SHBG, GAN, PTHLH, KY, PTGS2,
BCR, SRC, AMH, BAK1, NR5A1, PDGFRB, SST, GATA1, PI3, OMD, DBP, PRKAR1A, CYP17A1, DICER1, LAT, TF, FAS, CD34, BAX, JAK2, CEACAM5, ALOX5, FOS, CALB2, SP1,
AGA, SMAD4, HES3, PIWIL1, POMC, MKI67, MTOR, WT1, CYP11A1, MLANA, PTH, PAX8, CCND1, NODAL, CDK2, PAX2, FGF2, CASP3, MARCO, SP3, MEN1, DBI, AVP, STAR, HRH1,
LHCGR, RLF, STK11, CASP8, KIT, INHA, DROSHA, TRPM2, PIP, CYP1A1, LCT, C6, KRAS, MAMLD1, CSK, GNAS, INSL3, EGF, TP53, ACOT2, RHO, TCF3, GATA4, PRL, HSPA5,
AFP, REN, TNF, POLE, CDK4, NR0B1, SCP2, PTEN, MYC, PDGFB, AFM, CDKN1B, HP, SF1, TERT, CD99, MBP, APP, HSD17B2, SMAD1, CREBBP, TSPO, PCNA, CYP21A2, PIWIL4,
BAD, MIB1, NR4A1, HSD3B1, CTNNB1, SRY, BOLL, POU5F1, TRH, CYP19A1, TAT, CDX2
